C4orf19 (Homo sapiens): relations recorded in curated interaction databases

C4orf19 interacts with ABITRAM (IntAct/BioGRID) [PMID 32296183]; CEP19 (IntAct/BioGRID) [PMID 32296183]; EEF1A2 (IntAct/BioGRID) [PMID 26186194, 28514442, 33961781]; EIF3E (IntAct/BioGRID) [PMID 25416956, 31515488]; HNF4A (BIND) [PMID 14988562]; NFKB1 (IntAct) [PMID 25609649]; PDCD10 (IntAct/BioGRID) [PMID 25416956, 26186194, 28514442, 31515488, 32296183, 33961781]; STK24 (IntAct/BioGRID) [PMID 26186194, 28514442, 33961781]; STK25 (IntAct/BioGRID) [PMID 26186194, 28514442, 33961781]; STK26 (IntAct/BioGRID) [PMID 26186194, 28514442, 33961781]; TRIM25 (BioGRID) [PMID 29117863].